Organism: Homo sapiens
Source: miEAA, NPInter mature

microRNAs (1):
hsa-miR-106a-3p

microRNA set: RP13-977J11.2
